# procollagen-proline dioxygenase activity (GO:0019798)

Organism: Caenorhabditis elegans
Source: WormEnrichr library GO Molecular Function AutoRIF Predicted zscore
Set type: genes predicted for the term from their co-expression with genes already linked to it

Genes (200):
aagr-4, acn-1, acs-10, acs-20, agxt-1, B0207.7, B0273.1, B0393.4, B0393.5, BE10.1, blmp-1, bre-1, C01B10.11, C01F1.5, C05C8.7, C09F9.2, C14A4.13, C14A4.8, C14B9.2, C14H10.3, C18E9.8, C26B9.3, C31H1.1, C32D5.12, C33F10.12,
C33F10.8, C34C12.6, C34D4.2, C34F11.5, C35A5.4, C36H8.1, C46H11.6, C49C3.2, C49C8.1, C52G5.2, calu-1, cdh-5, clec-123, clec-180, col-76, cor-1, crt-1, cuti-1, cyp-42A1, dbd-18, dbd-2, decr-1.2, decr-1.3, dex-1, dhhc-12,
dpy-11, dpy-18, dpy-2, dpy-3, dpy-7, F01D5.6, F01G10.5, F07D3.3, F07F6.1, F10G8.8, F15B9.8, F20G2.3, F21E9.2, F23H12.5, F26A3.5, F27E5.3, F30H5.3, F32B5.1, F36A2.14, F37A8.1, F40G12.10, F41G3.3, F44E2.4, F44G3.7, F46G11.2,
F47G6.3, F49E10.2, F54H12.8, F56D2.3, F56D5.2, F58D2.2, fasn-1, fcmt-1, fdgt-1, fkb-3, fkb-5, frk-1, gldi-9, glf-1, gly-8, grd-1, grh-1, gtnt-16, H03E18.1, H20J04.1, H42K12.3, hlb-1, hsp-3, hum-4, hum-6,
igcm-1, K01A2.5, K02G10.5, K03B8.6, K08B12.1, K10D3.4, K11C4.1, kel-10, kin-24, let-268, let-4, lgx-1, lipl-6, lon-8, lpr-3, lpr-5, M176.9, mboa-1, mig-6, mlt-10, mlt-8, mlt-9, mltn-3, mua-3, nhx-9,
nid-1, noah-1, noah-2, oac-46, pan-1, pat-2, pat-4, pei-1, pfk-1.2, prmn-1, ptc-3, ptr-1, ptr-15, ptr-18, ptr-19, ptr-4, R03E9.2, R03H10.2, R08C7.5, R11E3.1, R148.7, rml-4, rml-5, rnh-1.1, samt-1,
spe-18, sst-20, subs-4, sups-1, swip-10, sym-1, T01B6.1, T03D8.6, T03G6.1, T04B8.5, T05F1.8, T19B10.2, T19B10.5, T25B9.6, T27A10.6, T27A3.5, tag-191, tag-297, tns-1, tsp-14, ttbk-4, ttbk-8.1, txdc-12.1, unc-112, unc-52,
W01C8.5, W06F12.3, W10C8.5, wago-10, wdr-62, wrt-1, wrt-10, Y102A11A.5, Y116A8C.24, Y38F1A.1, Y38H8A.1, Y43F4A.1, Y46G5A.22, Y46G5A.29, Y48B6A.5, Y65B4BL.1, Y71G12B.17, Y71G12B.25, Y73E7A.8, ZC123.1, ZC247.2, ZC513.3, ZC581.7, ZK154.1, ZK418.2
